Organism: Homo sapiens
Source: Enrichr library Rummagene transcription factors
Set type: gene sets mined from supplementary tables of open-access papers
Resource: https://rummagene.com/

Genes (27):
SETD2, SF3B1, SH2B3, SHH, SIN3A, SLIT2, SLITRK6, SMAD2, SMAD3, SMAD4, SMARCA2, SMARCA4, SMARCB1, SMC1A, SMC3, SMO, SNCAIP, SOCS1, SOS1, SOS2, SOX10, SOX2, SOX9, SPEN, SPOP,
SPRED1, SPRY1

Gene list: PMC10336256-BLOODA ADV-2022-009521-mmc1.pdf-18-SETBP1 SETBP1
Study: PMC10336256
